# axoneme assembly

Organism: Mus musculus
Source: Gene Ontology annotations
Aspect: biological process
Evidence codes: IBA biological aspect of ancestor; IDA direct assay; IEA electronic annotation; IGI genetic interaction; IMP mutant phenotype; ISO sequence orthology; ISS sequence or structural similarity

The assembly and organization of an axoneme, the bundle of microtubules and associated proteins that forms the core of cilia (also called flagella) in eukaryotic cells and is responsible for their movements.

Genes annotated directly (38):
- Dcx (doublecortin): involved in, IEA
- Fsip1 (fibrous sheath-interacting protein 1): acts upstream of or within, IMP PMID:33901807
- Cfap206 (cilia and flagella associated protein 206): involved in, ISS
- Lrguk (leucine-rich repeats and guanylate kinase domain containing): involved in, IDA PMID:25781171; IBA
- Ofd1 (OFD1, centriole and centriolar satellite protein): acts upstream of or within, IMP PMID:16311594
- Rsph1 (radial spoke head 1 homolog (Chlamydomonas)): involved in, ISS; IBA; IEA; ISO
- Ak7 (adenylate kinase 7): acts upstream of or within, IMP (occurs in respiratory tract epithelial cell; occurs in respiratory tract epithelium) PMID:18776131
- Ccdc57 (coiled-coil domain containing 57): acts upstream of or within, IMP (occurs in epithelium) PMID:39592607
- Ift38 (intraflagellar transport 38): acts upstream of or within, IMP (occurs in fibroblast) PMID:23742838; IMP (occurs in node) PMID:23742838; IMP (occurs in neural tube) PMID:23742838; IMP (occurs in lateral plate mesoderm) PMID:23742838
- Rsph9 (radial spoke head 9 homolog (Chlamydomonas)): involved in, IGI with UniProtKB:Q5TYW6 PMID:19200523; IEA; IBA; ISO
- Jhy (junctional cadherin complex regulator): acts upstream of or within, IMP (occurs in ependymal cell; occurs in brain ventricle) PMID:23906841 | involved in, IBA
- Axdnd1 (axonemal dynein light chain domain containing 1): acts upstream of or within, IMP PMID:38997255
- Cplane2 (ciliogenesis and planar polarity effector 2): acts upstream of or within, IMP PMID:29038301 | involved in, IBA
- Stk36 (serine/threonine kinase 36): involved in, ISS; IEA; ISO
- Drc1 (dynein regulatory complex subunit 1): acts upstream of or within, IMP PMID:34169321 | involved in, IEA
- Rp1 (retinitis pigmentosa 1 (human)): involved in, IDA PMID:15269252; IBA
- Lrrc46 (leucine rich repeat containing 46): acts upstream of or within, IMP (occurs in sperm) PMID:35955660
- Ccdc13 (coiled-coil domain containing 13): involved in, IMP (occurs in 9+2 motile cilium) PMID:40492112
- Togaram1 (TOG array regulator of axonemal microtubules 1): involved in, ISS
- Ift56 (intraflagellar transport 56): involved in, IMP PMID:28264835
- Ulk4 (unc-51-like kinase 4): acts upstream of or within, IMP (occurs in ciliated epithelial cell) PMID:27445138
- Ccdc40 (coiled-coil domain containing 40): acts upstream of or within, IMP PMID:26387594 | involved in, IEA; IBA
- Ift46 (intraflagellar transport 46): acts upstream of or within, ISO PMID:17312020
- Cc2d2a (coiled-coil and C2 domain containing 2A): acts upstream of or within, IMP (occurs in fibroblast) PMID:24947469
- Cfap74 (cilia and flagella associated protein 74): involved in, ISS
- Fbxo24 (F-box protein 24): acts upstream of or within, IMP PMID:38470475
- Tbc1d32 (TBC1 domain family, member 32): acts upstream of or within, ISO PMID:20159594
- Pierce1 (piercer of microtubule wall 1): involved in, IMP PMID:34715025; IEA
- Spaca9 (sperm acrosome associated 9): involved in, IEA; ISO
- Spag16 (sperm associated antigen 16): involved in, IBA; IEA
- Foxj1 (forkhead box J1): involved in, ISS; IEA; ISO
- Ttll3 (tubulin tyrosine ligase-like family, member 3): involved in, ISS; IBA
- Drc4 (dynein regulatory complex subunit 4): acts upstream of or within, IMP (occurs in trachea epithelium) PMID:27472056 | involved in, ISS; IBA; IEA; ISO
- Cfap46 (cilia and flagella associated protein 46): involved in, IEA
- Pierce2 (piercer of microtubule wall 2): involved in, IMP PMID:34715025; IEA
- Hoatz (HOATZ cilia and flagella associated protein): involved in, IMP PMID:32248064
- Ttll1 (tubulin tyrosine ligase-like 1): acts upstream of or within, IMP (occurs in trachea epithelium) PMID:20498047
- Rsph4a (radial spoke head 4 homolog A (Chlamydomonas)): involved in, IBA; IEA; ISO

Genes annotated directly: involved in, IBA (4):
Rsph6a, Ttll8, Rp1l1, Dnaaf1

Further genes annotated to more specific terms (77):
Armc2 Bbof1 Bbs2 Ccdc146 Ccdc39 Ccdc63 Cep131 Cfap100 Cfap157 Cfap20 Cfap43 Cfap44 Cfap47 Cfap57 Cfap58 Cfap65 Cfap69 Cfap73 Cfap91 Cfap97d1 Clxn Daw1 Dnaaf10 Dnaaf11 Dnaaf19
Dnaaf2 Dnaaf3 Dnaaf4 Dnaaf5 Dnaaf6 Dnaaf6rt Dnah1 Dnah12 Dnah17 Dnah2 Dnah3 Dnah5 Dnah7a Dnah7b Dnah7c Dnah8 Dnai1 Dnai2 Dnai3 Dnai4 Dnajb13 Dnal1 Dnhd1 Drc2 Drc7
Fsip2 Hydin Ift88 Iqcg Lrrc23 Meig1 Mns1 Neurl1a Odad1 Odad2 Odad3 Odad4 Pdcl2 Pla2g3 Spag1 Spag17 Spag6l Spef1 Spef2 Tbc1d21 Tekt2 Tpgs1 Ttc12 Ttll5 Ube2b
Zmynd10 Zmynd12

Identifier: GO:0035082
Synonyms: ciliary axoneme assembly; cilium axoneme assembly; flagellar axoneme assembly; flagellum axoneme assembly
Parent terms: is a microtubule bundle formation; is a cellular component assembly; part of cilium assembly
Child terms with annotated genes: sperm axoneme assembly (37); radial spoke assembly (3); axonemal dynein complex assembly (44); axonemal central apparatus assembly (6)
